Typified by somatic mosaicism
Homo sapiens, Human Phenotype Ontology gene annotations

Description of conditions in which affected individuals typically display somatic mosaicism, i.e., genetically distinct populations of somatic cells in a given organism caused by DNA mutations, epigenetic alterations of DNA, chromosomal abnormalities or the spontaneous reversion of inherited mutations. In many conditions typified by somatic mosaicism, constitutive mutation is lethal and cases are exclusively or predominantly mosaic.

Identifier: HP:0001442
Synonyms: Autosomal dominant somatic cell mutation; Somatic mosaicism; Somatic mutation
Parent terms: is a Inheritance qualifier

Genes with this phenotype in their diseases (175):
- ABL1: chronic myeloid leukemia (OMIM:608232)
- ACTB (actin beta): CONGENITAL SMOOTH MUSCLE HAMARTOMA, WITH OR WITHOUT HEMIHYPERTROPHY (OMIM:620470, 1/1)
- ACVR1B: familial pancreatic carcinoma (OMIM:260350)
- ADA: severe combined immunodeficiency, autosomal recessive, T cell-negative, B cell-negative, NK cell-negative, due to adenosine deaminase deficiency (OMIM:102700)
- AIP: growth hormone secreting pituitary adenoma 1 (OMIM:102200)
- AKT1: colorectal cancer (OMIM:114500); ovarian cancer (OMIM:167000); Proteus syndrome (OMIM:176920); 1 more
- APC: colorectal cancer (OMIM:114500); hepatocellular carcinoma (OMIM:114550); gastric cancer (OMIM:613659)
- ARHGAP26: juvenile myelomonocytic leukemia (OMIM:607785)
- ARMC5: ACTH-independent macronodular adrenal hyperplasia 2 (OMIM:615954)
- ASCC1: Barrett esophagus (OMIM:614266)
- ASPSCR1: alveolar soft part sarcoma (OMIM:606243)
- ASXL1: myelodysplastic syndrome (OMIM:614286)
- ATM: hereditary breast carcinoma (OMIM:114480)
- AURKA: colorectal cancer (OMIM:114500)
- AXIN1: hepatocellular carcinoma (OMIM:114550)
- AXIN2: colorectal cancer (OMIM:114500)
- BARD1: hereditary breast carcinoma (OMIM:114480)
- BAX: colorectal cancer (OMIM:114500); leukemia, acute lymphocytic, susceptibility to, 1 (OMIM:613065)
- BCL10: extranodal marginal zone lymphoma of mucosa-associated lymphoid tissue (OMIM:137245); Testicular Germ Cell Tumor (OMIM:273300); malignant mesothelioma (OMIM:156240)
- BCR: leukemia, acute lymphocytic, susceptibility to, 1 (OMIM:613065); chronic myeloid leukemia (OMIM:608232)
- BRAF: colorectal cancer (OMIM:114500); lung cancer (OMIM:211980)
- BRCA1: hereditary breast carcinoma (OMIM:114480)
- BRCA2: familial prostate carcinoma (OMIM:176807); Wilms tumor 1 (OMIM:194070); medulloblastoma (OMIM:155255); 1 more
- BRIP1: hereditary breast carcinoma (OMIM:114480)
- BUB1: colorectal cancer (OMIM:114500)
- BUB1B: colorectal cancer (OMIM:114500)
- C1GALT1C1: Tn polyagglutination syndrome (OMIM:300622)
- CALR: myelofibrosis (OMIM:254450)
- CASP10: gastric cancer (OMIM:613659)
- CASP8: hepatocellular carcinoma (OMIM:114550); hereditary breast carcinoma (OMIM:114480); lung cancer (OMIM:211980)
- CBL: juvenile myelomonocytic leukemia (OMIM:607785)
- CCND1: colorectal cancer (OMIM:114500); multiple myeloma (OMIM:254500)
- CDC73: parathyroid gland carcinoma (OMIM:608266)
- CDH1: endometrial cancer (OMIM:608089); ovarian cancer (OMIM:167000); hereditary breast carcinoma (OMIM:114480)
- CEBPA: acute myeloid leukemia (OMIM:601626)
- CHEK2: familial prostate carcinoma (OMIM:176807); osteosarcoma (OMIM:259500)
- CHIC2: acute myeloid leukemia (OMIM:601626)
- CREB1: Angiomatoid Fibrous Histiocytoma (OMIM:612160)
- CTHRC1: Barrett esophagus (OMIM:614266)
- CTNNB1: colorectal cancer (OMIM:114500); hepatocellular carcinoma (OMIM:114550); medulloblastoma (OMIM:155255); 2 more
- CYP2A6: lung cancer (OMIM:211980)
- DCC: colorectal cancer (OMIM:114500); esophageal cancer (OMIM:133239)
- DICER1: global developmental delay - lung cysts - overgrowth - Wilms tumor syndrome (OMIM:618272, 2/2)
- DLC1: colorectal cancer (OMIM:114500)
- DNMT3A: acute myeloid leukemia (OMIM:601626)
- EGFR: lung cancer (OMIM:211980)
- ELP1: medulloblastoma (OMIM:155255)
- EP300: colorectal cancer (OMIM:114500)
- ERBB2: glioma susceptibility 1 (OMIM:137800); ovarian cancer (OMIM:167000); gastric cancer (OMIM:613659); 1 more
- ERCC6 (ERCC excision repair 6, chromatin remodeling factor): lung cancer (OMIM:211980)
- ESR1: hereditary breast carcinoma (OMIM:114480)
- ETV6: acute myeloid leukemia (OMIM:601626)
- EWSR1: Ewing sarcoma (OMIM:612219)
- EXT1: chondrosarcoma (OMIM:215300)
- FASLG: lung cancer (OMIM:211980)
- FGFR1: encephalocraniocutaneous lipomatosis (OMIM:613001, 20/20)
- FGFR2: gastric cancer (OMIM:613659)
- FGFR3: colorectal cancer (OMIM:114500); urinary bladder cancer (OMIM:109800); Uterine Cervical Neoplasms (OMIM:603956); 2 more
- FLCN: colorectal cancer (OMIM:114500)
- FLT3: acute myeloid leukemia (OMIM:601626); leukemia, acute lymphocytic, susceptibility to, 1 (OMIM:613065)
- FOXO1: alveolar rhabdomyosarcoma (OMIM:268220)
- GATA2: acute myeloid leukemia (OMIM:601626); myelodysplastic syndrome (OMIM:614286)
- GeneID:105259599: Wilms Tumor 2 (OMIM:194071)
- GNAI2: ventricular tachycardia, familial (OMIM:192605)
- GNAS (GNAS complex locus): McCune-Albright syndrome (OMIM:174800); ACTH-independent macronodular adrenal hyperplasia 1 (OMIM:219080); pituitary adenoma 3 (OMIM:617686)
- GNB1 (G protein subunit beta 1): leukemia, acute lymphocytic, susceptibility to, 1 (OMIM:613065); myelodysplastic syndrome (OMIM:614286)
- GPC3: Wilms tumor 1 (OMIM:194070)
- GPC4: Wilms tumor 1 (OMIM:194070)
- GPR161: medulloblastoma (OMIM:155255)
- H19: Wilms tumor 1 (OMIM:194070)
- HDAC4 (histone deacetylase 4): 2q37 microdeletion syndrome (OMIM:600430)
- HMMR: hereditary breast carcinoma (OMIM:114480)
- HRAS: thyroid cancer, nonmedullary, 2 (OMIM:188470); urinary bladder cancer (OMIM:109800); linear nevus sebaceous syndrome (OMIM:163200); 2 more
- IDH1: glioma susceptibility 1 (OMIM:137800)
- IGF2: Wilms tumor 1 (OMIM:194070)
- IGF2R: hepatocellular carcinoma (OMIM:114550)
- IL1B: gastric cancer (OMIM:613659)
- IL1RN: gastric cancer (OMIM:613659)
- IL6: arteriovenous malformations of the brain (OMIM:108010)
- IL6ST: immunodeficiency 94 with autoinflammation and dysmorphic facies (OMIM:619750)
- IRF1: gastric cancer (OMIM:613659); lung cancer (OMIM:211980)
- JAK2: acute myeloid leukemia (OMIM:601626); myelofibrosis (OMIM:254450); polycythemia vera (OMIM:263300); 1 more
- KIF1B: neuroblastoma, susceptibility to, 1 (OMIM:256700)
- KIT: acute myeloid leukemia (OMIM:601626); Testicular Germ Cell Tumor (OMIM:273300)
- KLF6: familial prostate carcinoma (OMIM:176807); gastric cancer (OMIM:613659)
- KRAS: acute myeloid leukemia (OMIM:601626); familial pancreatic carcinoma (OMIM:260350); urinary bladder cancer (OMIM:109800); 6 more
- LIG4: multiple myeloma (OMIM:254500)
- LPP (LIM domain containing preferred translocation partner in lipoma): acute myeloid leukemia (OMIM:601626)
- LZTS1: esophageal cancer (OMIM:133239)
- MAD1L1: familial prostate carcinoma (OMIM:176807)
- MAP3K3: cerebral cavernous malformations 5 (OMIM:621032)
- MAP3K8: lung cancer (OMIM:211980)
- MCC (MCC regulator of Wnt signaling pathway): colorectal cancer (OMIM:114500)
- MET: hepatocellular carcinoma (OMIM:114550); hereditary papillary renal cell carcinoma (OMIM:605074)
- MINPP1: thyroid cancer, nonmedullary, 2 (OMIM:188470)
- MLH3: colorectal cancer (OMIM:114500); endometrial cancer (OMIM:608089)
- MLLT10: acute myeloid leukemia (OMIM:601626)
- MPL: thrombocythemia 2 (OMIM:601977); myelofibrosis (OMIM:254450)
- MSH3: endometrial cancer (OMIM:608089)
- MSH6: endometrial cancer (OMIM:608089)
- MSR1: Barrett esophagus (OMIM:614266)
- MTOR: Focal Cortical Dysplasia of Taylor (OMIM:607341)
- MUTYH: gastric cancer (OMIM:613659)
- MXI1: familial prostate carcinoma (OMIM:176807)
- MYC: Burkitt lymphoma (OMIM:113970)
- MYD88: lymphoplasmacytic lymphoma (OMIM:153600)
- NBN: leukemia, acute lymphocytic, susceptibility to, 1 (OMIM:613065)
- NEK9: Nevus Comedonicus (OMIM:617025)
- NF1: juvenile myelomonocytic leukemia (OMIM:607785)
- NPM1: acute myeloid leukemia (OMIM:601626)
- NQO2: hereditary breast carcinoma (OMIM:114480)
- NR4A3: extraskeletal myxoid chondrosarcoma (OMIM:612237)
- NRAS: colorectal cancer (OMIM:114500); thyroid cancer, nonmedullary, 2 (OMIM:188470); linear nevus sebaceous syndrome (OMIM:163200); 4 more
- NUP214: acute myeloid leukemia (OMIM:601626); leukemia, acute lymphocytic, susceptibility to, 1 (OMIM:613065)
- OPCML (opioid binding protein/cell adhesion molecule like): ovarian cancer (OMIM:167000)
- PAX3: alveolar rhabdomyosarcoma (OMIM:268220)
- PAX6: WAGR syndrome (OMIM:194072)
- PAX7: alveolar rhabdomyosarcoma (OMIM:268220)
- PDGFRA: hypereosinophilic syndrome (OMIM:607685)
- PDGFRL: colorectal cancer (OMIM:114500); hepatocellular carcinoma (OMIM:114550)
- PHB1: hereditary breast carcinoma (OMIM:114480)
- PICALM: acute myeloid leukemia (OMIM:601626)
- PIGA: Paroxysmal Nocturnal Hemoglobinuria 1 (OMIM:300818)
- PIGT: Paroxysmal Nocturnal Hemoglobinuria 2 (OMIM:615399)
- PIK3CA: CLOVES syndrome (OMIM:612918); colorectal cancer (OMIM:114500); Megalodactyly (OMIM:155500, 6/6); 10 more
- PLA2G2A: colorectal cancer (OMIM:114500)
- PLAG1 (PLAG1 zinc finger): pleomorphic adenoma (OMIM:181030)
- POU6F2: Wilms tumor 5 (OMIM:601583)
- PPM1D: hereditary breast carcinoma (OMIM:114480)
- PPP2R1B: lung cancer (OMIM:211980)
- PRCC: hereditary papillary renal cell carcinoma (OMIM:605074)
- PRKN: ovarian cancer (OMIM:167000); lung cancer (OMIM:211980)
- PTCH2 (patched 2): medulloblastoma (OMIM:155255)
- PTEN: familial prostate carcinoma (OMIM:176807)
- PTPN11: juvenile myelomonocytic leukemia (OMIM:607785)
- PTPN12: colorectal cancer (OMIM:114500)
- PTPRJ: colorectal cancer (OMIM:114500)
- RAD51: hereditary breast carcinoma (OMIM:114480)
- RAD54B: colorectal cancer (OMIM:114500)
- RAD54L: hereditary breast carcinoma (OMIM:114480)
- RARA: acute promyelocytic leukemia (OMIM:612376)
- RB1 (RB transcriptional corepressor 1): urinary bladder cancer (OMIM:109800); hereditary retinoblastoma (OMIM:180200); osteosarcoma (OMIM:259500)
- RB1CC1: hereditary breast carcinoma (OMIM:114480)
- RHOA: ectodermal dysplasia with facial dysmorphism and acral, ocular, and brain anomalies (OMIM:618727)
- RNF6: esophageal cancer (OMIM:133239)
- RPS14: chromosome 5q deletion syndrome (OMIM:153550)
- RUNX1: acute myeloid leukemia (OMIM:601626)
- SF3B1: myelodysplastic syndrome (OMIM:614286)
- SH2B3: myelofibrosis (OMIM:254450)
- SH3GL1: acute myeloid leukemia (OMIM:601626)
- SLC35A2: SLC35A2-congenital disorder of glycosylation (OMIM:300896)
- SLC67A1: hereditary breast carcinoma (OMIM:114480); lung cancer (OMIM:211980)
- SMAD4 (SMAD family member 4): familial pancreatic carcinoma (OMIM:260350)
- SMARCB1: SMARCB1-related schwannomatosis (OMIM:162091)
- SMO: Curry-Jones syndrome (OMIM:601707)
- SRC: colorectal cancer (OMIM:114500)
- SRGAP1: thyroid cancer, nonmedullary, 2 (OMIM:188470)
- SSX1: synovial sarcoma (OMIM:300813)
- STK11: familial pancreatic carcinoma (OMIM:260350); Testicular Germ Cell Tumor (OMIM:273300)
- SUFU: medulloblastoma (OMIM:155255)
- TAL1: leukemia, acute lymphocytic, susceptibility to, 1 (OMIM:613065)
- TAL2: leukemia, acute lymphocytic, susceptibility to, 1 (OMIM:613065)
- TERT: acute myeloid leukemia (OMIM:601626)
- TET2: myelodysplastic syndrome (OMIM:614286)
- TFE3 (transcription factor binding to IGHM enhancer 3): Renal Cell Carcinoma, Xp11-Associated (OMIM:300854)
- TGFBR2: esophageal cancer (OMIM:133239)
- TLR2: colorectal cancer (OMIM:114500)
- TP53: colorectal cancer (OMIM:114500); familial pancreatic carcinoma (OMIM:260350); glioma susceptibility 1 (OMIM:137800); 3 more
- TSC1: lung lymphangioleiomyomatosis (OMIM:606690); Focal Cortical Dysplasia of Taylor (OMIM:607341)
- TSC2: lung lymphangioleiomyomatosis (OMIM:606690); Focal Cortical Dysplasia of Taylor (OMIM:607341)
- UBA1: VEXAS syndrome (OMIM:301054)
- WT1: Denys-Drash syndrome (OMIM:194080); Frasier syndrome (OMIM:136680); WAGR syndrome (OMIM:194072); 2 more
- WWOX: esophageal cancer (OMIM:133239)
- XRCC3: hereditary breast carcinoma (OMIM:114480)
- ZFHX3: familial prostate carcinoma (OMIM:176807)
